SP7 (Sp7 transcription factor) (part 2 of 2)
Homo sapiens, GTRD 20.06

Method: at least one ChIP-seq meta-cluster of the factor in the promoter, -1000 to +100 bp from the transcription start site

Bound genes, continued:
NIT1, SNX30, LURAP1L-AS1, TXNDC15, TOP2B, LIMD1, ENSG00000262322, TSLIG3C, GINS4, BAALC, LRRC40, THADA, NOP53, TIAM2, TXNDC5, CEBPG, JADE1, DRC9, DLST, MYO1B, HOXA13, SPAG4, PAM, BRCC3, RAD9A,
DNAJC19, KCNC4-DT, UBAP1L, CASC18, PDHX, ERCC1, MOB3A, BNIP3L, IMP3, MARK4, MVK, ZNF740, STXBP3, KIAA0513, NDUFB1, CHGB, METAP1, IST1, EPS15L1, ENSG00000258457, ACOX2, ZER1, GATB, PPP4R3B-DT, NECAP2,
STOX2, CHIT1, PALS2, KCNB1, CCDC88B, RHBDF2, ENSG00000272721, FZD9, LGI4, ENSG00000225880, GCHFR, AC068724.1, SYNDIG1, Metazoa_SRP, OGT, EMP3, RAB39B, ZNF526, CCP110, ETV4, CD55, ENSG00000245958, DTX4, TUBA4A, NME5,
PDK1, EXD3, SEC14L2, PFDN4, LCORL, SPAG9, RAB26, LIG4, ENSG00000228288, FHL1, CLINT1, RNU7-27P, OSBPL7, RPS6KA3, YPEL3, GEMIN5, MYL6, ENSG00000276609, GAS1RR, TNPO2, TMEM259, PCBD1, ENSG00000206828, ENSG00000235408, LONP2,
RSPH14, MTG2, MAPK1, AL133551.1, RNASEH2C, WDFY3-AS2, ENSG00000259115, ITSN2, WDHD1, GNB2, KDM8, RABEP1, FBXL5, ENSG00000249352, P4HA3, ARVCF, RRBP1, ADAMTS15, UQCC4, CBFA2T2, FCGRT, SLC25A1, CZIB, GPCPD1, NCOA4,
SPSB1, BRD7, ENSG00000196605, AGRN, SNORA11F, RAI14, AL049794.2, FBXO31, LIN9, PBX1, ZNF394, BDNF, NADK, PFKP, NKAIN1, EI24, TRUB1, LINC01366, CYP27A1, CELF6, GBE1, CCN1, POLR2F-AS1, HAUS2, GALNT13,
LEMD2, PRELID2, MN1, SPTLC1, DGAT2-DT, SUPT5H, ENSG00000245910, AC008735.2, H2AZ1, AC090630.1, DELE1, ZNF487, ARHGEF7-AS2, RFTN1, ENSG00000279744, PUS10, PTP4A1, TMEM260, TMEM179B, MIS12, ACTN1-DT, COX6CP7, CALM1, RNASEK-C17orf49, HOXA3,
INO80B, ZNF302, CBX2, RBBP9, SDAD1P1, PRPSAP1, LRWD1, PTP4A2, EPB41L4B, MAST4, FBXW5, PFKL, SIDT2, RNF43, LINC01962, UBA5, AC092120.1, IQCH-AS1, NUDC, ELFN1-AS1, LARP6, SLC9A1, NAV2-AS4, IFT25, ZNF510,
RNU2-17P, ARHGEF37, ZNF646, ERBIN, ENSG00000259641, LOC124900256, TTLL11, DNM1, EMBP1, MBTPS2, ENSG00000262879, PLEKHM3, MED6, HJURP, GFM1, BCRP2, PFN4, AP1S1, HTD2, SPINT2, FBLN1, RRAGC-DT, NKIRAS2, PRICKLE2-AS3, FARP1,
MTRF1, CD81-AS1, SOX2-OT, BMP1, CLDN6, MRPL39, AC009093.4, HOXD11, ARHGEF1, LRRC4B, TNRC6B, HOXC5, BCAR1, ENSG00000250222, ENSG00000205622, ZC3H10, WT1-AS, ENSG00000148362, NMT2, MYH11, APOO, MEF2C-AS2, RPS6KL1, MED15, ZNF554,
CDON, ZNF18, NRG2, VTN, LTBP4, RCE1, COQ10A, RERE, AKNA, ZSCAN30, TMEM121B, VAMP2, EPB41L3, NAE1, KLHL12, PMS1, NPRL3, TMEM95, CP, AC008572.1, LINC00958, FAM20B, HTR3B, TERF2, CPAMD8,
IPO9-AS1, ENSG00000198106, ENSG00000267321, HAPSTR1, ZNF284, TERF1, PSMC2, CFAP61, MOCS2-DT, TYW5, TCP11L2, ADSS2, LINC03040, FYRD1, NDUFB7, ZNF850, NDUFAB1, AC004233.2, EXTL3, DNAJB5, AHSA2P, VEZT, CCDC85A, CLPTM1, AL031665.2,
EFCAB10, BTNL12P, ACTN1, AL162171.1, SGF29, AC022146.2, ENSG00000205464, ENSG00000279601, LEMD3, ZNF385B, AL139424.1, FAM13A, DLAT, SF3A3, RYR2, NXT2, OTUD4, COQ9, SCMH1-DT, ABCA17P, CDK2AP2, RNH1, SNAP47, ZNF706, DDX19A-DT,
BMP4, BPIFC, AC015818.2, ENSG00000223508, KMT5B, SLU7, TUBB8P6, PTPRF, KCNC3, PIK3C2B, EIF2D, STUM, SFSWAP, TTC9-DT, LINC01145, TTLL7, TMEM105, EEF1A2, INHA, ENSG00000272916, MAGI2, MAML3, ETHE1, LOC389602, ZBED4,
DICER1-AS1, RTEL1, XPC, CDIN1, GON4L, SNHG17, NR2C1, FBXL13, DERL1, CASC9, ENSG00000158747, ATG5, ZNF367, MDP1, GEMIN7, SOCS1, ENSG00000263212, ASPSCR1, AL512791.1, CHMP1A, EFHC1, KRT7-AS, RNF19A, SLC60A1, TGILR,
PARP6, TAB2, RPL26, IQCK, ENSG00000169084, PEX19, CCNB3, FAAP100, HGH1, LINC02846, TBC1D15, LRRC37A5P, AL590302.1, TST, TIPIN, PIAS4, C1QTNF6, ENSG00000225511, PCMTD2, YJU2, NPTX2, FAXDC2, EMC8, DENND2B, ENSG00000100101,
TIMM8B, ENTPD2, CMTM4, ZNF880, ASPH, CBFB, RRM2, DTNA, CRELD1, JTBP1, ENSG00000235911, AHDC1, RDUR, RNF32, PPP1R14B, SMAD1, AC016831.1, CRK, ENSG00000233806, PPP4R1, UBE2A, RARA, WWC2, GEMIN4, PCK1,
PRKCSH, LPCAT4, SLC24A1, IKBKG, FAM228B, VEZF1, ENSG00000224086, PPP2R5C, ENSG00000259054, SUDS3, NRDC, KCNK1, COA5, ZBTB45, FXYD2, JAM3, INTS1, ABCA5, BCL2L2-PABPN1, NDUFC2-KCTD14, ZNF641, HSPA9, RBFOX2, CCNE1, MTERF1,
DPF1, LOC101929408, TNFRSF8, CUEDC2, PBX1-AS1, QTRT1, RRP1B, NAA60, NUP107, TGM2, ECE1, VEPH1, MRO, INSIG1, FIRRM, SLCO3A1, NOP56, CCDC124, POP5, AC124944.1, GDAP1, ARRB1, CHST12, UNC50, NOL11,
LIN54, FNTA, HEMK1, MED30, MAT2A, HYAL3, GLRX5, STUB1-DT, HEXA, ZNF461, LRRFIP2, CACUL1, UBE2K, NRIP1, DCXR-DT, MTCL1, SEMA6D, CRIP2, ENSG00000250762, ENSG00000283147, ENSG00000255471, HROB, LINC02541, ENSG00000239523, NFIB,
ENSG00000249293, CDC37, MEF2A, ENSG00000124224, SNX25, POC1B-GALNT4, AC116025.2, RPL35A, NLRC5, GPS2, KLC1, AKAP13, HOOK1, CENPK, NEUID, OCIAD2, WDR11, DDX19A, ZNF790-AS1, ATP1A1, ENSG00000275613, PSMG3, PDLIM5, TCF7L1, BCKDHA,
HNRNPA1, AC145285.3, CPSF3, ENSG00000266929, ENSG00000253227, POLR2J, KRR1, COIL, KGD4, GRK4, ATP5F1A, HIPK1-AS1, ENC1, SNHG7, OTULIN-DT, AACS, MCEE, ANAPC2, TOX4, KREMEN1, ETS1, ERLN, MSANTD2, IK, PSMG3-AS1,
BTK, ZNF445, SKIDA1, ABL1, LRMDA, LINC03126, ENSG00000236200, SNX8, CACFD1, ENSG00000265818, PRKRIP1, DPM3, DENND2A, C6orf52, USE1, ZNF687-AS1, SIRT4, ENSG00000267740, CRHR1, WT1, MCOLN3, JPT1, STAT6, EIF4EBP2, SYT7,
CCNDBP1, MOCS1, TOX2, AC128687.2, LDB1, HMCN1, ENSG00000249112, BOC, MIR3663, PCIF1, KCNQ4, PPM1B, EXOSC6, ZNF148, TUBGCP6, GLTPD2, ENSG00000226314, PRSS53, CCDC71, LYRM2, TIMM9, PCK2, CZIB-DT, NR3C1, ZNF696,
CPSF2, SNORD3J, EHMT1, ZFP30, LGALS1, ZDHHC23, RUVBL2, RNF217, RPS20P28, BMF, TEX10, KPNB1-DT, FBXO34-AS1, DNAJB1, NPAS3, FOXK2, LARP1B, LINC02366, SPOCD1, BORCS8, AARSD1, CACNA1D, ULK3, CDK7, ENSG00000258999,
KLHL32, C1orf53, KCND1, CDC42EP4, RNU1-5P, AC068418.1, RNU1-6P, SAMD4A, ZNF26, RPS23, PTPRH, MUL1, BICRA-AS2, TRIM47, UBE2F, PABPC1L, NR1H3, STAT3, HDAC2, HACD3, SCYL3, TMEM79, TTC5, JMJD1C, AC084346.1,
MAP1LC3B, CREB1, SYCE2, ATP5MC3, AP000936.1, POLE2, UBIAD1, AL512598.1, AMOTL2, NR6A1, FAM204A, SCN3B, ENSG00000227799, TNPO1, NYAP1, ARF1, TENT2, TMEM87B, BAG5, PDE11A, EPN1, TRIB3, ENSG00000253390, SULT2B1, SMPDL3B,
PDIA5, ODAD4, AL353771.1, KPNB1, MPDU1-AS1, AC134349.1, TMEM167B, KANK1, GBA1, BRI3, EEF1E1, DNAAF5, GPHRA, TMEM18, CPNE6, ENSG00000259467, IQGAP3, STEAP2-AS1, ARHGAP29-AS1, ZNF225, ZNF585B, TGFBR3, APBB3, CSNK1E, AJ003147.2,
RNU6-821P, PDXK, Z82244.2, KNL1, RPL34-DT, NDUFS3, LCN15, RORA-AS1, MTX2, AL359636.1, RAB37, SNAPC2, STARD10, ACSL3, CIZ1, ZNF230, ADGRV1, HIVEP3, PLS1, FAM241B, FLRT3, ZNF268, LRRC59, LSM8, SKA1,
PGS1, RNVU1-4, EGLN2, KLHDC8A, LINC00365, AC027031.2, AC001226.1, RPL22, DLG4, HOXC4, TLR5, PRKCE, EXOC3, XXYLT1, LINC01010, CLIP1, CDC25C, MYCL, LATS1, SDC3, MAGI1, ZNF382, TBC1D19, LOC124905119, WDR45B,
CLDND2, ENSG00000228144, ENSG00000233639, BAZ1B, LINC00665, ABCD3, XTBD1, MRPL13, MAP3K13, UBXN1, MARCHF8, H4C3, RMND5B, CABP1-DT, ZNF321P, MFF-DT, ESYT1, POLDIP2, ZNF687, LOC730668, ODC1, RN7SKP276, IL10RA, FBF1, SLC27A5,
TAOK1, GLIPR1L1, ELP3, FGFR3, SDHAF3, ENPP1, VPS25, CREM, NLE1, AC013565.3, MTND3P13, POC5, ENSG00000274430, BCKDK, RMND1, WDR11-DT, CD81, RMDN3, PPP1R10, RRM1, LINC02205, SGK3, FLT3LG, AC010327.5, PABPN1,
PPP1CA, GPN2, CIAPIN1, C8G, SAAL1, OBSL1, TNNT1, DNAJC25, ENSG00000225760, R3HCC1, PLCXD2, ENSG00000259577, FAM110A, SLC4A8-AS1, FMR1, ENSG00000260404, NEIL1, VARS1, NCOR2, ODAD3, STAU2-AS1, USP53, ST3GAL3, HUS1, CYCS,
AC040170.1, AL353651.1, ZNF682, LYPLAL1, ENSG00000139323, GTPBP3, LACTB, TAF9, WSCD1, NECAB3, AC005256.1, STIM1, TNS1, APPL1, TAF1B, LRFN4, CORO1C, CCT7, LINC00687, ATP6V1C1, CLU, TEDC2-AS1, SSU72, NXPH1, SOX8,
MICU1, ZNF230-DT, TSLIG3B, PPP1R16A, NF1, AC239799.1, TAF5L, ENSG00000278985, ZNF282, TRIM24, RELB, SYT14, SNAI1, ARHGAP24, SKOR2, ENSG00000277748, MLLT1, BRD2, RNU4ATAC16P, MRPL54, DCLK1, NPM3, KLHL25P1, NOP14, CSK,
FBXL20, DRC8, NR2F1, DRG2, PHF21A, CCDC175, PPP1R3E, GALNT2, SYPL1, NOL12, ENSG00000224614, MIR4733, ZNF593, ABHD2, MRPS31P5, NUB1, PPARGC1A, TMC7, PTPN13, ENSG00000267475, ZNF212, PEDS1, STOX1, EBP, PCBP3,
EIF4G3, SLC12A8, PTPN12, CUL4A, ANKLE2, RB1-DT, TACC3, ENSG00000216523, ENSG00000272931, ZDHHC16, HAUS5, RRP15, POLR1H, RCL1, KRABD3, MST1, OXCT1, TFIP11-DT, TFCP2, MTF2, ADAMTS3, U2SURP-AS1, AC027279.2, TNS2, ENSG00000257800,
CLK1, ACP2, UBE2F-SCLY, WDR5B, PTPA, FNDC3B, ENSG00000258311, SLBP, MCU, LTN1, CENPS, ACTB, ITGB1, AC073314.1, PRPF8, TMEM127, PCDH18, ENSG00000267314, HSPA4L, P3H3, TCTN3, UQCRQ, OTULIN, ALG10B, HDAC8,
RCAN2, PHKG2, SYCN, CFAP96, GTPBP1, CABP1, DDX41, ENSG00000279422, RPS7, ANKFY1, BX284668.6, THRB, HPS3, KMT5A, INPPL1, ENSG00000280351, AZIN1, ERVK3-1, GET3, EXOSC3, MRPL45, ENSG00000271849, MATCAP2, SLC17A5, SRRM1,
NEUROG2, B3GALT6, DUS2, ASH2L, RAD17, NPDC1, AC023347.1, AC004241.4, ENSG00000255054, RPS21, TARBP2, LYPLAL1-DT, BRAP, ERCC5, SLC37A3, GALK1, GPATCH3, SPIRE1, ACBD3, RHOU, ATXN2L, ANKRD34B, VWA7, ALG1L1P, ASAH1,
NCAPD2, TAS1R1, GPR108, ECD, GLS, MTCP1, MAFF, AC023389.1, SF3A1, PIGL, APBA3, NDST2, PRH1, SREBF2, HSPE1-MOB4, FER1L6-AS1, CBX5, CAMLG, STK11, SLTM, DAPP1, FKBP5, RTN4, COPS2, EZR,
NFIA-AS1, DAG1, MSX2, UPP2, KBTBD4, CADM1, CADM4, ENSG00000255254, LOC124903667, STX18-AS1, AL034428.1, NME2, UBA3, PPA1, ENSG00000270316, LOC101928924, MYO18A, SLC6A12, ENSG00000179038, AC090115.1, HDAC6, ADRA1A, SYNPO2, AL033381.2, AARS2,
LMBR1, LENEP, CALCOCO1, USP6NL, LANCL2, MICAL1, OSBPL9, ENSG00000283623, MRPS23, RPS17P6, PRPS2, ENSG00000228242, RAB6B, SCARNA2, MCAT, PBRM1, KIAA1671-AS1, HAUS1, CASZ1, PPP4R3A, THAP8, SOX18, SEC13, TSN, NECTIN1,
TRIP4, BANF1, CAMTA2, GPRIN1, DENND5A, NEUROG1, TNRC6A, EIF2AK4, C12orf75, EPB41L1, PCSK1N, CFAP43, PNRC1-DT, NFIC, SNORD15A, EMC10, IRX4, PREX2, RAB2B, AP003119.3, AC123595.2, PQBP1, SNX24, ENSG00000245904, RHBDD2,
MSI2, MRPL51, UBE4A, PABIR3, NCBP1, ENSG00000257725, ZNF383, PLD1, LINC01600, ISLR2, LRRC58, ENSG00000278952, MTERF4, TM9SF1, NBPF11, PTCH1, RPL19, RALGDS, PPP1R14B-AS1, SRP14-DT, SNRPA, CCT8, PASK, ANKRD36B, SRA1,
MAGI2-AS3, SRSF11, MRPL1, SLC18A1, ZNF668, MEMO1P4, E4F1, DEPDC1B, ENSG00000213888, LOC100288637, TRIP10, AC092675.1, TAX1BP3, R3HDM2, AC100871.2, BKGD, CUL2, CSAD, KIFC3, SDF4, MIR4501, PCNX2, PUM3, TENM3, DNAJC2,
CCAR2, IQSEC1, PTOV1, IFT38, CTNNB1, COX16, KIAA0586, KRTCAP2, CTNNA1, DPYSL2, AC068205.2, NMRAL1, KBTBD2, LIMS1, LINC00957, AC005332.4, ELAVL2, SUZ12, ENSG00000280161, FRMD4B, MCM3AP-AS1, MYOM2, MAP3K4, MTARC1, SCN1B,
ERICH1, MSRB2, NOSIP, WIPF2, RPUSD1, H3-3A, SCARNA13, HBP1, DIAPH1, MIR3180-5, ALKBH2, PDE6D, WASHC2C, LETMD1, B3GNT3, SCD, MICALL1, LRRC41, USP3, GOT2, MINDY1, TMEM121, NME7, SNX15, AC093702.1,
CFAP410, RNF123, MGAT1, PAWR, ENSG00000258711, PURB, MEX3C, TIAM1, ASPHD2, GNB1, AL136439.1, LOC124900198, PPP1R12C, ELAVL1, AOPEP, KITLG, NBPF25P, ENSG00000272896, AC127459.1, INPP5B, PAK1IP1, MCCC2, PEX14, RFT1, EIF3K,
HUNK, LHX2, C14orf93, FOCAD, ICA1L, FANK1, SEC22B, PPP4C, TTC4, RBM42, DESI2, ZC3H15, EIF2AK3-DT, HNRNPF, RTL6, NEURL2, LRRC49, HNRNPUL1, EID2B, MPPE1, SGSM1, RITA1, AP4M1, AC113398.2, MYOF,
SPATA1, PPIL4, MICAL2, FBXO34, PCBP4, COA8, ECI2-DT, LRRC37A3, SLC29A1, SH2B3, ZNF649, UBE2E1, PDLIM2, IGF2R, RPS3A, NPM1, FZD1, PRL, CGRRF1, USP54, LINC01271, KDM1B, ENSG00000255292, CASP3, UBL4A,
LOC124903670, DCAF15, GUCY1A2, DCP1A, STK10, ENSG00000226580, AC078850.2, ILRUN, ARMH4, RDX, NOLC1, ENSG00000267280, PALB2, MAP4, COQ3, POT1, PTPRB, PAOX, PHIP, C12orf43, ENSG00000223635, ENSG00000279362, EHHADH, NLRP1, SARNP,
CIMIP5, FASTKD5, CARNMT1, AC008738.2, PKD1L2, ORMDL1, AC009509.2, SEPTIN9, SLC26A11, RNA5SP146, AUTS2, RNU1-108P, ENSG00000277072, MIR6768, RAB3IL1, ARMC10, HDAC5, AC114489.1, CCDC194, TOP3B, GREP1, POGLUT3, CAMK2N1, PAFAH1B1, ENSG00000283619,
AC243829.2, CCDC112, ZMIZ1, LOC101927018, AIG1, EHD1, PPP3CB-AS1, MPHOSPH10, TLE2, STK3, RHOQ, WASHC2FP, RPS21-DT, TSKU, THAP3, KDM1A, RNF13, ZNF596, BMS1, ENSG00000064489, PIGO, AC008154.2, MIR1273C, PNRC1, GMEB2,
TSHZ2, SPPL2A, CLASP2, FUS, BMAL2, CTSA, WDR25, PXMP2, LINC00910, LOC100419318, ABCA3, VMA12, MARVELD1, TXNRD1, RPLP0, SPATS2L, KCTD10, AC073842.1, ANXA11, RGS12, CALM2, ZNF780A, SNX29P2, CDC42EP1, SLC9A7,
DNAJC11, MTCH2, VMP1, MZF1, TATDN1, MBD3, ENSG00000163602, GATC, ENSG00000181222, RPL21P18, LNC-LBCS, POLR1F, AL669970.2, PHYHD1, STAT1, AGFG2, EPB41L4A, ALDH1A2, ABHD14A-ACY1, MYPN, PBX2, NBPF19, LGALS12, AP003174.1, RANBP1,
NDUFB9, ENSG00000272562, ZFP1, PDXDC1, COA6-AS1, CNIH4, NXN, RMC1, AC124067.4, SLC38A12, STX3, MARCHF7, FAM193B, SLC35A4, CIAO3, ENSG00000281126, TIPRL, NUCLEOLIN, ADAP2, TLK2, HLCS, MGRN1, SCAT2, TIGD1, AC064801.1,
MTCL3, TSSK6, ZFP69, R3HDM2-DT, PIMREG, MASTL, DNAJC6, PTTG1IP, CNOT6, AL392046.1, FIBCD1, SSU72-AS1, GRIPAP1, ETFRF1, MBD4, CSNK1D, EXOC3L1, CFAP20, RNU6-884P, DDX54, DNAAF3, TMEM138, ICMT, LINC02831, ENSG00000154874,
CDC16, APOD, LINC02815, TBC1D2B, SCDAL, VPS51, MXI1, HEXA-AS1, SUSD4, LSS, SRCIN1, ZNF529-AS1, C1QL1, OGDH, ZNF521, ORMDL2, RPA3, AMBRA1, ENSG00000226239, ENSG00000215067, AQP4, POU6F2, EIF2AK3, DGAT2, GJC1,
CHEK1, TBC1D25, AC012313.9, MTBP, CDH3-AS1, ARFGEF2, LOC124903031, PSMD1, AC004908.2, WRN, TMEM141, NEDD4L, ENSG00000235910, MCM7, CEP162, MCFD2, MAIP1, DLK2, TRAPPC6B, MIPEPP3, SLC7A11, LRRN4, ALKBH3, ERAL1, ENSG00000188002,
BCL7C, LRRC4, PPP1CC, MLLT3, MFF, ENSG00000258674, ENSG00000236021, DDHD2, CNOT6L, EIF2B1, FHAD1, CCDC192, COLGALT2, LHX9, EBAG9, ZBED8L, KCTD2, CPLX1, EGFR, KLRK1-AS1, LRP11, EMB, BPTF, TTI1, UGGT1,
DLL4, AC023509.3, KIFBP, PEDS1-UBE2V1, HRCT1, ENSG00000277602, AP1B1, GTF3C5, LOC124904542, USP24, APOBEC3B, HOXA-AS3, SART3, RNASEK, LOC100507250, LRIG3, SMARCD3, LINC02593, DDN, ABCA4, NUP188, MRPL44, QRFPR, AL162595.2, LINC01013,
MPDU1, RPP14, ENSG00000273189, ENSG00000249590, ADAT2, NUMBL, RNU6-1039P, SNHG10, ZNF223, PDZD2, RGS16, RN7SL371P, ENSG00000245750, PELI1, ADGRG6, EAPP, SAR1B, ENSG00000258924, PKD1, PTDSS1, MRPL28, SFXN5, STEAP2, NRF1, AVPR1B-DT,
IGSF9, HAND2-AS1, KCNC4, CEP131, MCC, PRTFDC1, EML2, TAFAZZIN, HOXB-AS3, RFXANK, YTHDF1, SAP30BP-AS1, LINC01664, COX7A2, SLC24A4, MAP4K5, CALD1, DISC1, USP40, TSC22D4, DCPH1, MAF1, HNRNPH2, ENSG00000261717, COMMD9,
FMO4, PXN-AS1, NARS2, COA1, LRRC52-AS1, ENSG00000237980, AP001021.3, EMC6, MTND4LP24, C1GALT1C1, STK32C, Y_RNA, NAA80, CREB3L2-AS1, LRRC28, DCUN1D2, NUAK1, BEST3, ZNF609, ABHD13, ABCC5-AS1, MTND4P6, MAGOHB, CCT6B, COL6A1,
ENSG00000239332, INTS11, SMIM2-AS1, TDRKH, NICOL1, CRAMP1, FRAT1, BIRC3, P3H2-AS1, ENSG00000272250, TTC28, ENSG00000246250, REEP5, CSRP2, ENSG00000274086, MASP1, ACTR3, MYL6B-AS1, Z99943.1, PPCDC, NSMF, FOXP1, TAF1D, MYO3A, KIAA1586,
RWDD2A, FGF1, AL161937.1, HOXB3, ASXL3, LRP3, MEMO1, TRMT2A, CETN3, RNFT1, PRADC1, LPAR3, GRIN3B, GSTCD, GSE1, TAF13, LOC124904795, SLC35A3, TEDC1, STX6, TCAM1P, AC005393.1, ENSG00000244036, VIRMA-DT, ENSG00000227036,
LRRC27, ARRDC3, PCDH8, INTS6, GRN, MRPL33, CORO1A, ENSG00000279613, KCNIP2, EXOSC1, SLC36A1, CCM2, NUS1, TPM4, SELENOH, NELFE, MORC2, GEMIN8, MNMIP1, FRMPD2, UBXN6, URI1, PER2, MRPL22, TMEM128,
FGFRL1, AC087623.3, ITGB1BP1, COPS7B, GNG5, GPC6
